# resistance to chemicals: decreased (1,4-dithiothreitol)

Organism: Nakaseomyces glabratus CBS 138
Source: Candida Genome Database phenotype annotations

Genes whose perturbation gives this phenotype (3):
- CNA1: null, haploid, classical genetics PMID:22690377
- CNB1 (calcineurin regulatory subunit B): null, haploid, classical genetics PMID:22690377
- CRZ1 (DNA-binding transcription factor CRZ1): null, haploid, classical genetics PMID:22690377

Parent terms: is a resistance to chemicals: decreased
